microRNA set: viral process (GO:0016032)
Species: Homo sapiens
Database: miEAA, GO Annotations indirect mature

microRNAs (315):
hsa-let-7b-5p, hsa-let-7d-5p, hsa-miR-103a-3p, hsa-miR-103b, hsa-miR-106a-5p, hsa-miR-106b-5p, hsa-miR-107, hsa-miR-10b-5p, hsa-miR-1206, hsa-miR-1207-5p, hsa-miR-122-5p, hsa-miR-1225-3p, hsa-miR-1228-3p, hsa-miR-1229-3p, hsa-miR-1233-5p, hsa-miR-124-3p, hsa-miR-1245b-3p, hsa-miR-1247-3p, hsa-miR-1249-5p, hsa-miR-1250-3p, hsa-miR-1250-5p, hsa-miR-125a-5p, hsa-miR-125b-1-3p, hsa-miR-125b-5p, hsa-miR-1260b,
hsa-miR-1264, hsa-miR-1285-3p, hsa-miR-1289, hsa-miR-129-5p, hsa-miR-1296-3p, hsa-miR-130a-3p, hsa-miR-130b-3p, hsa-miR-130b-5p, hsa-miR-142-3p, hsa-miR-1468-3p, hsa-miR-149-3p, hsa-miR-149-5p, hsa-miR-150-3p, hsa-miR-150-5p, hsa-miR-151a-5p, hsa-miR-153-5p, hsa-miR-155-3p, hsa-miR-15a-5p, hsa-miR-15b-5p, hsa-miR-16-5p, hsa-miR-17-5p, hsa-miR-181a-5p, hsa-miR-181b-5p, hsa-miR-181c-5p, hsa-miR-181d-5p,
hsa-miR-1825, hsa-miR-185-5p, hsa-miR-186-5p, hsa-miR-18a-3p, hsa-miR-18a-5p, hsa-miR-1909-3p, hsa-miR-192-3p, hsa-miR-192-5p, hsa-miR-193b-3p, hsa-miR-194-3p, hsa-miR-195-5p, hsa-miR-196b-5p, hsa-miR-197-3p, hsa-miR-1972, hsa-miR-199a-5p, hsa-miR-199b-5p, hsa-miR-19a-3p, hsa-miR-19b-3p, hsa-miR-200a-3p, hsa-miR-203a-3p, hsa-miR-204-5p, hsa-miR-205-5p, hsa-miR-2054, hsa-miR-20a-5p, hsa-miR-20b-5p,
hsa-miR-21-5p, hsa-miR-211-5p, hsa-miR-2110, hsa-miR-2116-3p, hsa-miR-214-3p, hsa-miR-214-5p, hsa-miR-216b-5p, hsa-miR-22-5p, hsa-miR-221-3p, hsa-miR-222-3p, hsa-miR-223-3p, hsa-miR-2276-3p, hsa-miR-24-3p, hsa-miR-25-3p, hsa-miR-26a-1-3p, hsa-miR-27a-3p, hsa-miR-28-3p, hsa-miR-28-5p, hsa-miR-29a-3p, hsa-miR-300, hsa-miR-301a-3p, hsa-miR-301b-3p, hsa-miR-302c-5p, hsa-miR-302f, hsa-miR-3065-5p,
hsa-miR-30a-5p, hsa-miR-30b-5p, hsa-miR-30c-5p, hsa-miR-30d-5p, hsa-miR-30e-5p, hsa-miR-31-3p, hsa-miR-3115, hsa-miR-3120-3p, hsa-miR-3124-3p, hsa-miR-3135b, hsa-miR-3137, hsa-miR-3148, hsa-miR-3152-5p, hsa-miR-3165, hsa-miR-3190-3p, hsa-miR-3198, hsa-miR-320a-3p, hsa-miR-324-5p, hsa-miR-330-3p, hsa-miR-331-3p, hsa-miR-339-5p, hsa-miR-34a-5p, hsa-miR-3529-3p, hsa-miR-361-5p, hsa-miR-3613-3p,
hsa-miR-3652, hsa-miR-3666, hsa-miR-3672, hsa-miR-375-3p, hsa-miR-376a-3p, hsa-miR-376b-3p, hsa-miR-377-3p, hsa-miR-3945, hsa-miR-424-5p, hsa-miR-4252, hsa-miR-4253, hsa-miR-4271, hsa-miR-4276, hsa-miR-4282, hsa-miR-4286, hsa-miR-4294, hsa-miR-4295, hsa-miR-4306, hsa-miR-4309, hsa-miR-431-5p, hsa-miR-4310, hsa-miR-4430, hsa-miR-4434, hsa-miR-4446-5p, hsa-miR-4491,
hsa-miR-449b-3p, hsa-miR-4510, hsa-miR-4516, hsa-miR-451b, hsa-miR-4524a-3p, hsa-miR-4524a-5p, hsa-miR-4524b-5p, hsa-miR-4531, hsa-miR-4534, hsa-miR-454-3p, hsa-miR-4644, hsa-miR-4650-5p, hsa-miR-4651, hsa-miR-4657, hsa-miR-4671-5p, hsa-miR-4682, hsa-miR-4696, hsa-miR-4697-3p, hsa-miR-4713-5p, hsa-miR-4725-3p, hsa-miR-4728-5p, hsa-miR-4731-5p, hsa-miR-4736, hsa-miR-4753-3p, hsa-miR-4755-5p,
hsa-miR-4756-3p, hsa-miR-4760-3p, hsa-miR-4763-3p, hsa-miR-4772-3p, hsa-miR-4795-5p, hsa-miR-4797-5p, hsa-miR-483-3p, hsa-miR-485-5p, hsa-miR-491-5p, hsa-miR-497-5p, hsa-miR-5003-5p, hsa-miR-5006-3p, hsa-miR-5007-5p, hsa-miR-500a-3p, hsa-miR-500b-3p, hsa-miR-503-5p, hsa-miR-504-3p, hsa-miR-504-5p, hsa-miR-505-5p, hsa-miR-512-3p, hsa-miR-513b-3p, hsa-miR-5189-3p, hsa-miR-518a-5p, hsa-miR-518c-3p, hsa-miR-5190,
hsa-miR-5193, hsa-miR-5196-3p, hsa-miR-5197-5p, hsa-miR-519a-3p, hsa-miR-519b-3p, hsa-miR-519c-3p, hsa-miR-519d-3p, hsa-miR-526b-3p, hsa-miR-527, hsa-miR-532-3p, hsa-miR-548aj-5p, hsa-miR-548aw, hsa-miR-548az-5p, hsa-miR-548c-3p, hsa-miR-548f-5p, hsa-miR-548g-5p, hsa-miR-548t-5p, hsa-miR-548x-5p, hsa-miR-552-5p, hsa-miR-5587-3p, hsa-miR-5589-5p, hsa-miR-5683, hsa-miR-5691, hsa-miR-5692a, hsa-miR-5693,
hsa-miR-5696, hsa-miR-5698, hsa-miR-5702, hsa-miR-5703, hsa-miR-577, hsa-miR-579-3p, hsa-miR-595, hsa-miR-605-5p, hsa-miR-606, hsa-miR-607, hsa-miR-608, hsa-miR-612, hsa-miR-6124, hsa-miR-6127, hsa-miR-6129, hsa-miR-6130, hsa-miR-6133, hsa-miR-615-3p, hsa-miR-619-5p, hsa-miR-622, hsa-miR-623, hsa-miR-638, hsa-miR-646, hsa-miR-6506-5p, hsa-miR-6511a-3p,
hsa-miR-6511b-3p, hsa-miR-6514-5p, hsa-miR-660-3p, hsa-miR-663a, hsa-miR-664a-3p, hsa-miR-664b-3p, hsa-miR-6715b-3p, hsa-miR-6722-3p, hsa-miR-6731-5p, hsa-miR-6749-3p, hsa-miR-6751-5p, hsa-miR-6752-5p, hsa-miR-6756-5p, hsa-miR-6760-5p, hsa-miR-6766-5p, hsa-miR-6778-3p, hsa-miR-6778-5p, hsa-miR-6780b-5p, hsa-miR-6784-3p, hsa-miR-6785-5p, hsa-miR-6794-3p, hsa-miR-6797-5p, hsa-miR-6801-3p, hsa-miR-6802-3p, hsa-miR-6803-5p,
hsa-miR-6805-3p, hsa-miR-6807-5p, hsa-miR-6810-3p, hsa-miR-6817-3p, hsa-miR-6818-3p, hsa-miR-6825-5p, hsa-miR-6832-3p, hsa-miR-6833-5p, hsa-miR-6835-5p, hsa-miR-6836-3p, hsa-miR-6838-5p, hsa-miR-6842-5p, hsa-miR-6853-3p, hsa-miR-6862-3p, hsa-miR-6862-5p, hsa-miR-6864-3p, hsa-miR-6873-3p, hsa-miR-6880-5p, hsa-miR-6882-5p, hsa-miR-6883-5p, hsa-miR-7-5p, hsa-miR-7110-3p, hsa-miR-7110-5p, hsa-miR-7150, hsa-miR-7157-5p,
hsa-miR-744-5p, hsa-miR-8055, hsa-miR-8068, hsa-miR-8071, hsa-miR-8082, hsa-miR-8085, hsa-miR-924, hsa-miR-92a-1-5p, hsa-miR-92a-2-5p, hsa-miR-92a-3p, hsa-miR-92b-3p, hsa-miR-93-5p, hsa-miR-937-5p, hsa-miR-941, hsa-miR-944
